# Sudden unexplained death in epilepsy

Organism: Homo sapiens
Source: DisGeNET, all sources
Class: Disease or Syndrome

Score below 0.1, mostly text-mined (12):
- SCN1A (sodium voltage-gated channel alpha subunit 1)
- SCN8A (sodium voltage-gated channel alpha subunit 8)
- DEPDC5 (DEP domain containing 5, GATOR1 subcomplex subunit)
- BAD (BCL2 associated agonist of cell death)
- IDS (iduronate 2-sulfatase)
- ABCB1 (ATP binding cassette subfamily B member 1)
- RPS19 (ribosomal protein S19)
- SCN2A (sodium voltage-gated channel alpha subunit 2)
- PPIG (peptidylprolyl isomerase G)
- PTGES (prostaglandin E synthase)
- KCNT1 (potassium sodium-activated channel subfamily T member 1)
- PRRT2 (proline rich transmembrane protein 2)

UMLS: C1536075
